positive regulation of mesenchymal stem cell migration
Bos taurus, Gene Ontology annotations

Any process that activates or increases the frequency, rate or extent of mesenchymal stem cell migration.

Identifier: GO:1905322
Synonyms: up regulation of mesenchymal stem cell migration; up-regulation of mesenchymal stem cell migration; upregulation of mesenchymal stem cell migration
Parent terms: is a positive regulation of cell migration; is a regulation of mesenchymal stem cell migration
Regulates: positively regulates mesenchymal stem cell migration
Aspect: biological process
Evidence codes: IEA electronic annotation

Genes annotated directly (1):
- FBXO5 (F-box protein 5): involved in, IEA
